Organism: Homo sapiens
Source: ChEA3 tissue library, prostate
Content: genes co-expressed with the factor in samples of this tissue

Co-expressed genes (300):
RP11-27I1.4, MRPL46, RP11-104G3.2, PRPF18, ZNF267, OVCA2, RCL1, SLC30A5, RP11-611O2.3, OBI1, SCAMP1, RP11-111F5.5, MRPS31P4, RP11-340E6.1, IDI2, RP11-73B2.6, PPP1R2, RP11-214K3.25, GS1-114I9.3, SMURF2P1, REP15, UCHL3, RP11-77K12.5, FBP2, SYNJ2BP-COX16,
MIPEPP3, FAM86FP, SMIM2, PAIP2, CSNK1G1, TCP10L, AC093724.2, CTC-459F4.6, TDH, AC092835.2, LRRC37A15P, TP53TG3D, RP11-81A22.5, PTCHD3P1, MRPS31, NRN1L, LAP3, HSPA14, SPTLC1P1, RP11-795F19.5, ESRRAP2, RP11-727A23.1, RP11-453E17.3, DCP1A, BCRP7,
ZBTB45P1, RP11-145E5.5, SMIM10L2B, CTD-2547E10.6, ENDOU, YTHDF3, FAM187B2P, RHOXF1P1, AP002884.2, RP11-369J21.13, FAM86HP, MDP1, OR6E1P, CTD-2313N18.7, RPSAP41, RP11-123K3.4, RP11-215A19.2, ZCCHC18, IMPA1P1, FAM91A3P, AP000304.12, FAM86KP, OR8T1P, XX-FW81066F1.2, PPP1R2P1,
RP4-614O4.11, RP11-343C2.7, PARP4P3, RP5-937E21.8, RP11-23J9.6, RP11-157L3.6, TZMP1, AC025263.3, AC073135.8, CICP6, CSH1, GAPDHS, TSTD3P, GLUD1P6, MRPL35P3, RP11-403P17.5, PYY2, REG3A, RPS4XP16, AC007228.8, SIGLEC22P, SAA2-SAA4, RP11-756A22.7, CTXN2, EEF1DP2,
SPDYE12, ALPI, RP11-697N18.3, RP11-55J15.2, DEFB131A, RP11-15B24.3, RP11-618P13.1, DRICH1, BMS1P21, TBC1D26, RP11-586K12.13, RP11-141C7.5, DEFB109D, AC004381.8, CTD-2649C14.1, RP11-192I24.1, RBMY2BP, PFN1P3, DEFB109B, RP11-1221G12.2, RP11-605P22.1, NME2P1, RP11-407P15.1, UBE2Q2P6, AC093063.2,
BMS1P7, RP11-844P9.2, AC055876.1, RP1-172N19.1, RP11-403F21.4, RP11-433C9.3, RAB40AL, RP11-343C2.9, NPM1P23, WFIKKN2, RP11-506K19.1, RP11-303G3.6, CSH2, RP11-382B18.5, AC010642.2, GOLGA8M, IGKJ2, AC090774.2, RP13-210D15.4, CLDN34, RP11-481L19.3, BPIFB9P, ANKRD62P1, RP11-536C10.20, ATG101,
TCAF2P1, AC023908.1, PGA5, AC005779.2, TEX21P, PKD1L3, TSSK2, LA16C-306E5.2, RP11-98L5.5, CTD-2285G11.1, GOLGA2P2Y, RP11-402G3.3, KLF17P2, FAM238A, RP11-402G3.5, HSFY2, RP11-551L14.8, SLC25A51, RP11-508N22.9, RP11-236F9.2, RP13-228J13.10, FLVCR2, C5orf67, CSPG4P5, CR848007.2,
RP13-33H18.1, TMEM247, RP11-403I13.4, GS1-259H13.13, ATE1OSP, RP11-392E22.5, FAM74A3, ULK4P1, RP11-50E11.2, GS1-600G8.4, RP11-100G15.10, IL21, RP11-474N8.9, LINC00674, ANKRD18CP, CHST4, LDC1P, CCL27, RPL23AP51, AP005242.1, FAM187A, RP11-536C10.12, ALG10, AC244489.1, PTP4A1P6,
RP11-23J9.7, ENPP7P7, RP11-64D22.5, RPL23AP53, RP4-809F18.1, WASHC2FP, PCBP2, LINC03124, RFPL1, RP13-210D15.9, MRPL42P4, KCNE5, VMA12, TSSK1B, ADGRG3, TRGV1, RP11-342A23.1, RP11-330M2.4, RP11-193F5.4, RP11-346J10.2, FIGNL2, ARSLP1, ANTXRLP1, CYP4A26P, SIGLEC6,
RP11-1281K21.2, IGKJ1, ENPP7P1, SRP54-AS1, ANKFN1, ANTXRL, PPP1R2P4, RP11-885B4.2, RP1-37E16.12, RP11-404P21.9, UBE2Q2P11, ATXN3L, FAM91A1, AL365273.1, ABCC6P1, GS1-124K5.8, RP11-727A23.8, UGT2A3, DFFBP1, KRT8P47, SULT1A2, RP11-212P7.1, ENPP7P3, RP11-15H20.8, ZNF705A,
C3orf85, RP11-182J1.14, OR5BT1P, LGALS17A, LA16C-60G3.6, RP11-65B7.2, CYP2G1P, TRGV5, BMS1P3, RP1-172H20.4, NOL12, IDSP1, CLEC20A, GOLGA8O, NPIPA8, MTTP, EMG1, OR7E101P, SPDYE18, LGALS9DP, ZNF174, RAB28P5, DMBT1, RP11-632K20.2, INHCAP,
PGBD4P3, CTD-2104P17.1, ZNF256, HOXA6, RPL13P6, HCG27, DUXAP8, DASS-23B5.1, TUBBP5, RP11-741G21.1, RP11-262H14.11, AC016582.2, TUBA8, OR9K1P, RP11-69H7.2, CTB-161M19.2, OR7E12P, PTMAP3, TMEM265, ZBTB32, ZNF550, RP11-505K9.4, UBE2Q2P16, CICP4, CD99P1

Transcription factor: ZNF57 (zinc finger protein 57)
